Organism: Mus musculus
Source: miEAA, miRPathDB GO Biological process mature

microRNAs (6):
- mmu-miR-148b-3p
- mmu-miR-152-3p
- mmu-miR-148a-3p
- mmu-miR-201-5p
- mmu-miR-125b-2-3p
- mmu-miR-1960

microRNA set: ceramide metabolic process
